hyaluronan metabolic process
Rattus norvegicus, Gene Ontology annotations

The chemical reactions and pathways involving hyaluronan, the naturally occurring anionic form of hyaluronic acid. Hyaluronan is a type of non-sulfated glycosaminoglycan composed of the repeating disaccharide unit beta(1,4)-D-glucuronic acid-beta(1,3)-N-acetyl-D-glucosamine.

Identifier: GO:0030212
Synonyms: hyaluronan metabolism
Parent terms: is a glycosaminoglycan metabolic process
Child terms with annotated genes: hyaluronan biosynthetic process (6); hyaluronan catabolic process (18)
Aspect: biological process
Evidence codes: IDA direct assay; IEA electronic annotation; ISO sequence orthology; ISS sequence or structural similarity

Genes annotated directly (5):
- Cemip (cell migration inducing hyaluronidase 1): involved in, IEA; ISO
- Has2 (hyaluronan synthase 2): acts upstream of or within, ISO
- Hyal1 (hyaluronidase 1): involved in, ISS; ISO
- Il15 (interleukin 15): involved in, IDA PMID:17667861
- Tnfaip6 (TNF alpha induced protein 6): involved in, IEA; ISO

Genes annotated directly: involved in, IEA (5):
Itih1, Itih2, Itih3, Itih5, Itih6

Further genes annotated to more specific terms (21):
- Cd44 (CD44 molecule)
- Abcc5 (ATP binding cassette subfamily C member 5)
- Fgf2 (fibroblast growth factor 2)
- Lyve1 (lymphatic vessel endothelial hyaluronan receptor 1)
- Hyal3 (hyaluronidase 3)
- Slc9a1 (solute carrier family 9 member A1)
- Hyal2 (hyaluronidase 2)
- Il1b (interleukin 1 beta)
- Has3 (hyaluronan synthase 3)
- Gusb (glucuronidase, beta)
- Cemip2 (cell migration inducing hyaluronidase 2)
- Ccnd3 (cyclin D3)
- Hyal5 (hyaluronoglucosaminidase 5)
- Stab2 (stabilin 2)
- Tgfb1 (transforming growth factor, beta 1)
- Spam1 (sperm adhesion molecule 1)
- Has1 (hyaluronan synthase 1)
- Hmmr (hyaluronan-mediated motility receptor)
- Hyal4 (hyaluronidase 4)
- Hexb (hexosaminidase subunit beta)
- Hexa (hexosaminidase subunit alpha)
